Organism: Danio rerio
Source: Alliance of Genome Resources curated wild-type expression
Aspect: zebrafish anatomy

Genes expressed here (9):
- isl1a (ISL LIM homeobox 1a): (Hatching:Long-pec, RNA in situ) PMID:27143125; (Segmentation:26+ somites, RNA in situ) PMID:10393124; 10 more
- isl2a (ISL LIM homeobox 2a): (Segmentation:20-25 somites, RNA in situ) PMID:16672347
- lhx3 (LIM homeobox 3): (Segmentation:14-19 somites, RNA in situ) PMID:8575312; (Pharyngula:Prim-5, RNA in situ) PMID:8575312
- mnx1: (Segmentation:26+ somites, RNA in situ) PMID:23122226; (Pharyngula:Prim-5, RNA in situ) PMID:23122226; 4 more
- mnx2a: (Segmentation:20-25 somites, RNA in situ) PMID:23122226; (Segmentation:26+ somites, RNA in situ) PMID:23122226; 1 more
- mnx2b: (Segmentation:20-25 somites, RNA in situ) PMID:23122226; (Pharyngula:Prim-5, RNA in situ) PMID:23122226; 3 more
- olig2 (oligodendrocyte lineage transcription factor 2): (Segmentation:20-25 somites, RNA in situ) PMID:19425111
- olig4 (oligodendrocyte transcription factor 4): (Segmentation:20-25 somites, RNA in situ) PMID:19425111
- syt2b (synaptotagmin IIb): (Pharyngula:Prim-5, immunohistochemistry) PMID:25231761

Structure: MiP motor neuron
A primary motor neuron that is part of the spinal cord.   The axon turns caudally and dorsally, coursing between the surface of the spinal cord and the medial surface of the axial muscles to the dorsal median septum. The MiP axon then extends dorsally to the surface of the muscle, where it turns to arborize ventrally over the lateral surface of the axial muscle.
Identifier: ZFA:0005179
Synonyms: middle primary motoneuron
Parent terms: is a primary motor neuron
